Organism: Mus musculus
Source: Enrichr library Allen Brain Atlas
Set type: genes expressed above or below the brain average in a brain structure
Resource: http://www.brain-map.org/

Up-regulated or higher (301):
Abca9, Abcc2, Abhd12b, Acsl3, Adamts15, Adamts19, Adarb1, Adarb2, Adcy10, Adgra1, Adgrf5, Afap1, AIM1, Alox15, Amotl1, Ank1, Ankrd34c, Apbb2, Arl5c, Arsa, Atad5, Atg4a, Atp11c, Atpaf1, Auts2,
Avpi1, Bmper, BOD1L1, Bok, C14ORF93, C17ORF85, C6ORF201, C9ORF142, Cacna1c, Cacnb2, Camk1d, Capn10, Cbx4, Ccdc134, Ccdc136, Ccdc60, Ccr1, Cdc6, Cdkn1b, Cetn1, Chrna4, Chrnb2, Chst8, Ckap4, Clasp2,
Clmn, Clpx, Cnksr3, Cntn4, Coch, Creg1, Crim1, Csrp1, Ctnnbip1, Ctrc, Ddah1, Depdc5, Cit, Dlst, Dnaaf19, Dnai1, Ecm1, Ehbp1, Eif2b3, Elmo1, Eml1, Eml3, Enah, Entrep1, Epn3,
Ero1b, Extl3, Ezr, F2r, Fabp4, Fads6, Fam110b, Fam163a, Fam20c, Far2, Fem1c, Fen1, Fez2, Fhdc1, Fhip2a, Fign, Flt3, Fras1, Frmpd1, Fryl, Fzd6, Gabra4, Gabrd, Gbe1, Rgs16,
Gdf11, Gdpd5, Ggt7, Gjc1, Glp2r, Glrx, Glrx2, Gpr12, Gpr15, Gpr82, Gpx1, Grb14, Grin2c, Grk1, Grk5, Grm1, Grsf1, Gss, Gtf2ird1, Gzma, H2aj, Has2, Iah1, Id4, Ift57,
Il18r1, Il1rap, Il27ra, Inpp4b, Inpp5a, Irag1, Irs2, Isl1, Itgb3, Iyd, Kcnc2, Kcnip1, Kcnip4, Kdm3b, Khdc4, KIAA1804, Kitl, Kprp, Lancl3, Lef1, LHFP, Lrrc38, Lrrtm1, Lrtm2, Lsm5,
Mark4, Megf11, Mri1, Mrps9, Myo1b, Nceh1, Nefh, Nek1, Nhlrc2, Nme4, Nr2f1, Nr2f6, Nrip3, Ntng1, Nup35, Nup37, Ogfrl1, Opn3, Or1j1, Or52b4, Or6a2, Osbpl5, Oxnad1, Pacsin2, Pakap,
Palld, Pcdh9, Pcdha1, Pde7b, Pdhx, Pdp1, Pgm5, Phactr4, Pheta2, Phlpp1, Pir, Plcb4, Plch1, Plekha7, Plekhg1, Ppard, Ppfibp1, Ppm1l, Ppp2r5d, Ppp4r4, Prdx5, Prickle1, Prkcd, Prkch, Prss41,
Ptar1, Ptf1a, Ptpn3, Ptpn4, Ptpn7, Rab31, Rab37, Rab4a, Ramp3, Raph1, Rasgrp4, Rassf3, Rell1, Reps2, Rgs8, Rhou, Rmi1, Rnase9, Rora, Rorb, Rrp9, Rttn, Samd5, Sat1, Scube2,
Sdk1, Sec61g, Secisbp2l, Sel1l3, Sema6a, Senp8, Sergef, Serpina7, Setd7, Sh3d19, She, Shisa6, Shisal1, Shox2, Sik3, Slc22a15, Slc25a34, Slc25a37, Slc25a41, SLC35E2B, Slc45a1, SLCO1B3, Slco2a1, Slitrk6, Socs6,
Spire1, Spo11, Sptlc2, Srgap1, Srxn1, St3gal4, Stard9, Surf6, Synj2, Syt9, Tafa4, Tbc1d14, Tbc1d22a, Tcf7l2, Tcn2, Themis, Tm7sf3, Tmem131, Tmem139, Tmem184c, Tmem220, Tmem65, Tmem82, Tmprss3, Tnnt1,
Tpd52l1, Trpc3, Tspan14, Tspan9, Tspo2, Txn1, Ugt2a1, Unc45a, Unc5c, Usp44, Utp11, Vamp5, Vangl1, Vav3, Vegfa, Vipr2, Vwc2, Wdr5, Wfdc5, Wfdc9, Wrn, Zdhhc14, Zfhx3, Zfp804a, Zmat4,
ZNF189

Down-regulated or lower (300):
Leo1, Pafah1b3, C4ORF33, Grk4, Plod2, Dclre1c, Fdft1, Cog5, Dkk3, Mpp4, Tmem91, Xbp1, Ssbp3, Zfp518a, Marchf4, Nagk, Rpl30, Psd, Ephx1, Trmt112, Plekhf2, Galnt2, Syt10, Ndufaf2, Rag2,
Eddm3b, Susd3, Hck, Yars2, Stard3nl, Ramp2, Zfp82, Cyp7a1, Grp, Rnps1, Rgs10, Slc61a1, Lysmd3, Ubqln2, Crh, Sh2d1b1, Uck1, TAS2R41, Hdac7, Ca5b, Rnf139, Col5a2, Rsu1, Art5, Doc2a,
Bpi, Ppih, Impg1, Sprr1a, Itgb7, Ifit1, Nrp2, Jaml, Susd4, Cimip2b, Cebpg, Cst7, Rnf40, Nsmce1, Ankrd6, Pdzrn4, Ccdc83, Sh2d7, Zbtb24, Ntrk3, C8ORF34, Gimap4, Syn3, Adam11, Btk,
Hspa13, Dab1, Cacng8, Ythdf2, Glce, Zfp879, C2ORF42, Sh2d1a, Gc, Apex2, Pmepa1, Tmem74, Ltc4s, Ddit4l, Hap1, C8ORF37, Angpt1, C10ORF71, Xtbd1, Lair1, Insl5, Penk, Cacna1e, Dcp1b, Rfx3,
Vangl2, B3gnt2, Dao, Slc25a24, Mrgprx3-ps, Tmed1, Thsd7b, Cpne6, Tmem50a, Rnf144a, Plk5, Rab3b, Neu2, Gcnt2, Nuf2, Igsf21, Prph2, Ptgr1, Eid2b, Greb1l, Cfap68, Hoxb6, Rrp15, Tlr8, Igf1,
Fastkd5, Gtf2h2, Pla1a, Slc25a43, Adcyap1, Pigf, Rasgrf2, Folr2, Bdnf, Dync2li1, Cntnap4, Ppp3r2, Rprm, Asphd2, Socs3, Acp6, Ros1, Fbxo10, Mlc1, Chtf18, Cadps2, Gprin1, Cntn5, Pjvk, Mgat4c,
Srd5a3, RSPH3, Rps10, Cul4b, Wbp2nl, Radil, Dlgap5, Ints12, Ptpru, Zfp711, Exosc4, Itga10, Antxr1, Adam33, Tmed3, Gipc2, Atg7, Lman2l, Slit2, Zbtb49, Abt1, Nfya, Snca, Dusp4, Aarsd1,
Rev3l, Tlr9, Garin5a, Tmem131l, Mmp9, Ndst4, Bcl3, Ebf2, Ephb3, Syt17, Arpc1a, Tmem117, Slc39a6, Rimklb, CXORF23, Kdelr2, Lrrc8d, Fxyd6, Emg1, Specc1l, Rgs2, Slc7a5, Afdn, Sorcs1, Rtn4ip1,
Syt4, Trhde, Olfm2, Sox5, Galc, Klk7, Gnai2, Reln, Rps12, Klhdc8b, Hacd1, Dmtf1, LGALS9B, Fut4, Wwp2, Spef1, Pam, Cibar1, Os9, Fcho2, Suox, Rhbdf1, Cdc7, Hsf2, Ctss,
Rc3h1, Adamts18, Timcc, Kpna7, Ghr, Ppm1d, Slc9a9, C1ORF68, Ctdspl, Cyp26a1, Ssbp2, Ets2, Bean1, Cripto, Spata7, Nup210, Khdrbs2, Rps6ka6, Dand5, Jpt1, Slc22a5, Neurl1a, Alg6, Tubd1, Boc,
Nsun6, Akr1d1, Dram1, Stx1a, Barx2, Klhl34, Arhgef15, Gtf2a2, Rasgef1a, Nek7, H13, Rwdd2a, Alkbh3, Panx1, Ccdc180, Cbln4, Mpl, Pole4, Ankfn1, Tspyl5, Map2k1, Aldh4a1, Pgrmc2, Fbxl19, Rcor2,
Phlpp2, Plekhn1, Cep68, Pla2g10, Vkorc1, Adamts12, Fhad1, P2ry14, Asb5, Prlhr, Lrrc58, Crocc, Zdbf2, Trpc5, Lrrc4b, Xcr1, Cd300lf, Rrm2b, Junb, Fxyd1, Sh3pxd2a, Srd5a1, Pygl, Tpbg, Cep55

Gene set: Ventral posterolateral nucleus of the thalamus
